PMC8863481-3758697.f1.docx-2-GENE UP
Homo sapiens, Enrichr library Rummagene signatures

Study: PMC8863481
Set type: gene sets mined from supplementary tables of open-access papers
Resource: https://rummagene.com/

Labelled up (20):
- ABCA1 (ATP binding cassette subfamily A member 1)
- ADAMTS14 (ADAM metallopeptidase with thrombospondin type 1 motif 14)
- AHNAK2 (AHNAK nucleoprotein 2)
- COL18A1 (collagen type XVIII alpha 1 chain)
- CRABP2 (cellular retinoic acid binding protein 2)
- DCBLD2 (discoidin, CUB and LCCL domain containing 2)
- DPY19L1 (dpy-19 like C-mannosyltransferase 1)
- FNDC3A (fibronectin type III domain containing 3A)
- GPR15 (G protein-coupled receptor 15)
- GSN (gelsolin)
- HID1 (HID1 domain containing)
- ITGA5 (integrin subunit alpha 5)
- JAG1 (jagged canonical Notch ligand 1)
- LIMK1 (LIM domain kinase 1)
- NTSR1 (neurotensin receptor 1)
- RCN1 (reticulocalbin 1)
- SCG2 (secretogranin II)
- SLC11A2 (solute carrier family 11 member 2)
- SYT1 (synaptotagmin 1)
- USP46 (ubiquitin specific peptidase 46)
